Organism: Homo sapiens
Source: Harmonizome dataset GAD Gene-Disease Associations
Set type: disease
Association: gene-disease associations curated from genetic association studies
Measurement: genetic association by data aggregation from genome-wide association and other genetic association studies

Genes (16):
ABCC8, CAPN10, CDKAL1, GCK, HLA-DQA1, HLA-DQB1, HLA-DRB1, HLA-DRB5, HLA-E, HNF1A, HNF4A, IGF2BP2, INS, KCNJ11, MED1, PDX1

Gene set: diabetes, gestational
